Organism: Mus musculus
Source: Gene Ontology annotations
Aspect: cellular component
Evidence codes: IEA electronic annotation; ISO sequence orthology

Genes annotated directly (2):
- Ccnd1: part of, IEA; ISO
- Cdk6: part of, IEA; ISO

GO term: cyclin D1-CDK6 complex
A protein complex consisting of cyclin D1 and cyclin-dependent kinase 6 (CDK6). Cyclins are characterized by periodicity in protein abundance throughout the cell cycle. Cyclin-dependent kinases represent a family of serine/threonine protein kinases that become active upon binding to a cyclin regulatory partner.
Identifier: GO:0097131
Parent terms: is a cyclin-dependent protein kinase holoenzyme complex
